hsa-miR-4668-3p
Homo sapiens, Harmonizome dataset TargetScan Predicted Conserved microRNA Targets

Link: http://www.targetscan.org/cgi-bin/targetscan/vert_70/targetscan.cgi?mirg=hsa-miR-4668-3p
Set type: microRNA
Association: target gene-microRNA associations predicted using conserved miRNA seed sequences
Measurement: association by computational motif search

Genes (719):
RPS16, EPC2, H2AZ1, CHMP2B, SMIM13, DAZAP2, DENND6A, GJB1, DCP1A, ERRFI1, PPP1R15B, ADNP2, SLC39A5, BICDL1, KHDRBS2, NFYB, REXO1, RAB8B, CUL5, ZCCHC2, XRN1, GGACT, EDEM1, CASP7, CELF1,
EPHA6, AKAP7, FRAT1, SLC6A9, CADM1, TENT5A, EDEM3, EP400, FHOD3, MLLT1, SIPA1L3, OCLN, MSANTD2, VASH2, ANKRD40, SCN8A, UQCRB, ELAVL4, KAT6B, PCBD2, POU3F1, JPH3, BDH2, PPFIA1, TM9SF3,
PARP1, LGALSL, CDK19, NOX1, DNAJC19, UBP1, CHRDL1, ATP10D, PLAAT3, SLC2A1, PTP4A2, SAXO6, TRAM2, WAS, SOX14, SHOC2, VANGL2, ASGR1, PKNOX1, ADRB1, EIF1AX, ISL1, EXTL3, ARHGAP23, ICMT,
REV1, HNRNPK, ADRA2A, DENND5A, RBMS1, GFI1, KLF11, NR3C1, KCTD9, TBPL1, NTN1, SLC6A6, ATP1A1, SCRN1, KIF1B, PITPNB, SYNJ2, FAM81A, MATN2, CDADC1, ELOA, QSOX2, LINGO1, H3-3A, TRPC1,
ADCYAP1R1, CTDSPL2, TRIOBP, LRRFIP2, TUBD1, FZD7, ZNF217, TAF15, SERTAD4, HAUS6, FMR1, RBM23, ADRA1A, PFN2, APPBP2, TMOD2, YWHAE, SLC7A8, CTNNB1, TNFSF12, CBLN2, E2F3, ATP13A3, CEP135, PHACTR4,
CAMTA1, NFIA, SLCO3A1, IFI44L, CSRNP3, KCNT2, FBN1, OSBPL6, CCND1, CDIN1, TRERF1, TET1, LEF1, ZC3H7A, ORMDL3, MYL12B, ARHGEF3, GSK3A, DAZ2, DAZ3, DAZ4, SEC62, UBFD1, GTF2I, ITGA6,
DAZ1, AHCYL1, KCNH5, ZMAT4, ZBTB44, DENND5B, ODC1, CYP2U1, KRR1, FAM171A1, PTCHD1, HSF1, FAT3, TET3, STK16, CEP44, ACVRL1, CELF2, SNRNP27, PKNOX2, ABCD2, PDE4A, SNX4, HSF5, SHISA6,
DNAJB4, PARP8, NPHP4, NR2C1, PPARGC1B, TMEM248, CNOT1, PLD5, PPP4R4, KMT2D, RBPMS2, LOX, RBM15B, SLC19A2, HMGN4, MANF, LRP4, C11orf58, CD48, UBE2Q1, TAF5L, ARPP19, MPRIP, SMYD4, LMO3,
NOTCH1, CDH2, ZFHX4, ANKHD1, CTSO, DHRS11, SLC9A9, TCEA1, ZC3H18, DNAJA2, ZBTB18, MINDY2, CLIP1, TENM3, RBM17, MPZ, MBTD1, RUNX1T1, PTPRD, LARP4, ULK2, GPATCH8, DPH3, HNRNPH1, RALBP1,
ZZZ3, CD36, TXLNA, CRTAM, BECN1, LPCAT1, VPS4A, CAVIN4, SPART, INHBB, SLC6A15, NFAM1, EPB41L1, CAMK2B, NPAS2, LSM8, TIA1, CXCR5, TCEAL8, MED1, ERGIC1, SGK2, SIX4, UBN1, SLC30A5,
SSBP3, AADAT, XPO4, JADE1, PDE5A, EPHB2, H2BC21, PTGES3, CDC27, COQ8A, SPCS3, ZHX2, CERS3, TMCC1, MYT1L, ARHGAP18, PRPF40A, BEND6, SLC44A4, TMEM70, SMARCC1, BCL9, MOCS3, LEPROTL1, INPP5B,
MAEA, RAB6B, MOSPD1, CITED2, NNT, GCH1, LSAMP, PICALM, UNKL, BRPF3, CHRD, PTCD2, DDB1, ARL13B, DNAAF9, LSM5, RTF1, GPM6B, OPN5, ZBTB8B, FAM20B, IKZF4, CHST15, UBE2K, SLITRK2,
ARID4A, RAPGEF2, F3, SLC10A7, HYCC2, TTC28, KIAA1217, TMED10, SCARB2, HSBP1, POMGNT1, UBN2, RERG, FGF12, CD1D, YTHDF2, CCND2, TAF11, TOX, HAUS3, CNEP1R1, AKAP3, GPBP1, ZNRF2, LUC7L3,
TC2N, INSC, TRIM25, GDAP1, CPPED1, ARHGEF4, ZNF385A, MTF2, PARD6B, AFDN, TCEAL6, SLC35B4, PLRG1, SLC25A12, CTDSP1, SCD, RRP12, B4GALT3, ADD3, SAV1, AAMP, THRB, ZFYVE1, ASPH, DLC1,
CEMIP2, SZRD1, TENM1, PCSK1, RBM20, BACH2, TSHZ2, TASOR, NOVA2, GNAQ, CLOCK, RNF169, EBF3, TNPO1, AGO1, PLEKHA8, BCL7B, VPS36, IREB2, CMIP, NRN1, FRS3, GRAMD1B, PDGFRB, NOL11,
ZCCHC14, DNAJB12, LIX1, USP28, DLST, NUCKS1, FZD3, ZNF652, TP53INP2, MAML1, FAM199X, UST, CCZ1B, MFHAS1, LRIG1, TXNRD1, DLX2, YOD1, CALR, IL10, OLIG2, PDE10A, DYNC2LI1, GJB4, RSU1,
CAMK2A, EN1, NAA16, STRN4, TXLNG, ZNRF1, DOK4, EDC3, RCOR1, CNTD1, PPM1D, MIDEAS, SOCS6, TNFSF15, MYSM1, H3-3B, FOXP1, HIPK2, MYO6, CRACD, GUCD1, SRSF6, TRAPPC13, PHF14, ZNF608,
TRIM66, DNAJC16, CCNJ, ARAF, TMEM33, ERBB4, EHMT1, NFE2L1, VEZT, CELF3, PLAGL1, TMEM106B, CPSF2, HDAC1, OTP, PMP22, GRK2, GPR173, EIF4G2, SPRED2, FNIP1, PTBP1, XYLT1, NR2F2, ARHGAP42,
BCL11A, TARS3, OR51E1, FBXO33, ELFN1, RAB11A, TFAP2B, SYNCRIP, MYO10, PELI2, FYN, PHIP, JDP2, USP42, MEIS1, LTN1, LRRFIP1, CUX1, NCEH1, PTPN20, HOOK2, SEC23B, FRMD4A, LANCL1, MYCL,
CDC42EP3, SMAD2, PTCH1, RBBP4, KPNA1, ZNRF3, BEND4, PDCD6IP, RAB22A, LRRC73, CBX5, UHRF1, CBFB, FBXO11, DIP2A, PHLDA1, UBALD2, PAPOLG, CBX6, DDX52, SDK1, MED13L, GRIA4, MACROH2A1, SPRY4,
HTR2C, DCUN1D5, ILF3, SORL1, MAB21L1, MBD4, ENPEP, CALHM5, MSL3, COPS2, RGS7BP, KLF6, SPAST, STIM1, AFF2, NEDD4L, NUP153, CSNK1A1, RRM2B, MON2, FAM217B, SIN3A, ABHD2, ACSL3, CHIC1,
AAK1, TRAFD1, MEF2A, G6PC1, FCHSD2, ATG4C, FREM1, SAMTOR, SMC2, SCAI, PRKCA, BMPR2, SLC2A3, ZNF568, RASAL2, MBNL1, ARMC8, ZFHX3, RALGPS2, PCGF3, FGF7, GALNT1, NR4A2, PRKAR2B, MACC1,
RC3H1, KCNAB1, NKD1, ANK3, NFIB, NANOS1, PATJ, SLITRK1, BCL2, NKX2-8, PAG1, STAG1, IGF2BP1, MANEA, ZNF292, PTPN11, C3orf70, UBE2G1, PIK3AP1, HS2ST1, KCTD10, PRICKLE1, GAB1, ZEB2, SMAD4,
ZMYM2, SLC1A2, DYRK2, PANK1, ZNF516, SRSF2, HCFC2, RFC1, TENT5C, TBC1D22B, BAZ2A, SCAMP1, HECW2, WAC, CASK, SPOPL, HMGXB4, PRP4K, MAPK1, JMY, APC, GNPNAT1, CYYR1, ADIPOR2, ATP2A2,
RBM12, MGAT4A, MAML3, HIVEP2, PDE7B, SLC7A14, ELAVL1, FOXP2, SYT11, HLF, ANTXR2, CBL, RIMBP2, KPNA4, NRK, TCF4, PXN, GLUL, PURB, PLA2G12A, STAG2, VSIR, PHC3, CTBP2, CPEB2,
NAMPT, SRSF1, NMT1, PPM1B, CNST, HECA, ANK1, ANKRD12, B4GALT6, GSE1, DIRAS2, EIF4E3, SLC30A6, MAF, TTPAL, RBM33, EBF1, BRIP1, USP14, ANKRD13C, LDB3, KMT2A, DICER1, USP46, TRIM67,
RAB14, GLIS3, SMARCA5, GOPC, TBC1D15, ZNF609, NCOA3, SIRPA, CALU, PDK3, KCMF1, ATXN7L1, PPP1R9A, ATAD2B, C11orf87, PHF21A, DOCK3, CYP4V2, GPC6, TACC1, NOVA1, NUDT4, ACVR1B, SPOCK1, USP31,
DLG1, PDE4D, PDE11A, ZNF148, ARL3, SYNJ1, EIF5A2, UNC5C, CDK6, NF1, LPCAT2, HELZ, PPP1CB, ADAT2, MFAP3, MCTS1, LUZP1, INO80D, NEGR1, QKI, ZNF618, RAP2B, WWC2, TANC2, LCOR,
TMEM135, ARFGEF3, MYLK3, HOOK1, CYBRD1, LIN54, ELFN2, CREB1, RAG1, ONECUT2, KBTBD11, ZFTA, KITLG, RLIM, BCL2L15, KIAA1549L, VDR, SMCR8, ATF7
